Organism: Aspergillus nidulans FGSC A4
Source: Gene Ontology annotations
Aspect: biological process
Evidence codes: IBA biological aspect of ancestor

Genes annotated directly (1):
- ANIA_06399 (C1 family peptidase): involved in, IBA

Further genes annotated to more specific terms (59):
ANIA_06796, ANIA_02578, ANIA_07924, ANIA_06457, ANIA_06840, ANIA_05696, hmt1, glr1, ANIA_04301, ANIA_03298, ANIA_08218, ANIA_06320, flbA, ANIA_03687, ANIA_02132, fhpA, ANIA_00675, catA, ANIA_04215, ANIA_00791, gliT, ANIA_03849, ANIA_06045, ANIA_06158, ANIA_08395,
ANIA_00629, ANIA_06870, ANIA_08553, ANIA_01131, ccp1, ANIA_08782, ANIA_10223, katG, ANIA_02846, ppoA, sodA, ANIA_11609, fgaCat, ANIA_06936, ANIA_10273, AN11015, catB, ANIA_08080, ANIA_06963, ANIA_03522, ANIA_06024, ANIA_02970, ANIA_05028, AN5440, ANIA_00785,
sod2, stcC, ANIA_03973, ANIA_07632, ANIA_00377, ANIA_00581, prxA, AN0408, trr1

GO term: response to toxic substance
Any process that results in a change in state or activity of a cell or an organism (in terms of movement, secretion, enzyme production, gene expression, etc.) as a result of a toxic stimulus.
Identifier: GO:0009636
Parent terms: is a response to chemical
Child terms with annotated genes: cellular response to toxic substance (53); detoxification (59)
